Organism: Homo sapiens
Source: Enrichr library DepMap WG CRISPR Screens Broad CellLines 2019
Set type: genes whose CRISPR knockout reduces the fitness of a cancer cell line
Resource: https://depmap.org/

Genes (389):
ABCB10, ABHD17A, ADAP2, ADNP, ADSS2, AIP, ALDH18A1, AMY2A, ANKRD52, ANKS6, ANP32E, APC, API5, AQP12B, ARF1, ARF6, ARID1A, ARID2, ARID4B, ASF1B, ASPM, ATIC, ATP1B3, ATP2B1, ATP5MG,
ATP6V0D1, ATXN2L, B4GALT3, BCAN, BCL2, BET1, BLM, BLOC1S3, BRAT1, BRD2, BRIP1, BTAF1, BTBD17, C16orf86, C17orf58, C19orf25, C1orf74, C3orf38, C4A, C6orf15, CAB39, CAD, CAMLG, CAMSAP2, CAND1,
CARM1, CARS2, CBFB, CBLN1, CCDC6, CCND2, CDC25B, CDC50A, CDH5, CDK2AP2, CEP55, CEP68, CHD8, CHKA, CHLSN, CHTF18, CHUK, CIZ1, CLPB, CLPS, CMIP, COA5, COA6, COMMD7, COQ5,
CORO2A, COX10, COX6A1, COX6B1, COXFA4, CRAMP1, CRTC2, CTDSPL2, CUL7, CWC25, CYP4F11, DACT3, DCAF15, DCAKD, DDA1, DDIT4, DDX19B, DDX39A, DLD, DLST, DMRTA2, DMXL1, DNAJA1, DNAJB6, DNM1,
DOLPP1, DPF2, DPPA2, DTX2, EAPP, ECT2L, EFR3A, EGLN2, EIF4ENIF1, ELAVL1, ELOF1, EMC6, EP300, EPC1, EPC2, EPS8L3, FABP5, FAM110D, FASTKD4, FBXO11, FBXW11, FCGR1BP, FDX1, FLII, FPGS,
FURIN, GAB4, GATAD1, GCSH, GFPT1, GIGYF2, GNA11, GOLGA8R, GON4L, GPHRA, GPR137, GPR137C, GRK6, H2AC14, H2AC18, H2BC10, H2BC21, HAPLN2, HAX1, HCRTR1, HES2, HES7, HEXIM2, HK2, HNRNPA2B1,
HNRNPCL1, HOXD13, HROB, HTRA2, IGF1R, IKBKB, IKZF3, IMPA2, INO80B, IPPK, IQCC, IRF4, IRS2, IST1, ITPK1, IWS1, KCNA10, KHDC4, KIF18B, KIF20A, KLF7, KMT2D, KPNA6, KRT18, KRTAP10-9,
LCE1E, LCMT1, LEO1, LIAS, LIN52, LINC02875, LIPT1, LRRC1, LRRC15, MAF, MAPKAP1, MARCHF5, MAST3, MEAF6, MED16, MED23, MED24, MEN1, MEX3A, MINDY2, MRPL1, MRPL23, MRPL46, MRPS2, MSL1,
MTHFD1, MYB, MYO9B, NAGLU, NAMPT, NCOA5, NDUFA10, NDUFA5, NDUFA9, NDUFB3, NDUFC2, NDUFS1, NEUROG3, NFATC2IP, NFE2, NFKB1, NFKB2, NFKBIB, NIPBL, NKX2-5, NLRP13, NMNAT1, NPIPB6, NPM3, NRAS,
NSD1, NT5C3B, NXT1, ODAD1, OGDH, OGFR, OR2A1, OST4, OVCA2, PAGR1, PAICS, PARN, PARP10, PAXIP1, PEX1, PFAS, PGLYRP1, PGM3, PI4KB, PMM2, PNISR, POLE4, POLQ, PON1, POU2AF1,
POU2AF3, POU2F1, PPCDC, PPIAL4D, PPME1, PPP1R14B, PPP4R3A, PPP5C, PRAMEF5, PRODH, PSAT1, PSG8, PSME2, PTAR1, PTMA, RAB18, RAB5C, RAB7A, RABEP1, RABGEF1, RAC3, RAD51B, RBM15, RBM18, RBM33,
RBSN, RBX1, RELA, RELB, RER1, RFK, RMI2, RNASEH2A, RNF139, RPL26L1, RRAGA, RSPH10B2, RUNX2, SCAF4, SCAF8, SCO2, SCRT1, SCYL1, SDHAF1, SET, SETD1B, SFR1, SGPL1, SGPP1, SH3RF2,
SLBP, SLC16A5, SLC20A1, SLC2A1, SLC31A1, SLC38A12, SLC4A7, SLMAP, SMARCA4, SMARCD1, SMARCD2, SMG8, SMG9, SMUG1, SNAP29, SNRPA, SNRPB2, SPAG5, SPDYE1, SSH2, ST13, STAMBP, STK11, STUB1, SUDS3,
SYVN1, TAF12, TAF1A, TAF6L, TBC1D28, TBL1XR1, TBP, TEKT2, TEPSIN, TFAP4, TFPT, TGFBRAP1, TIGD1, TIPARP, TIPRL, TM2D1, TM7SF2, TMEM127, TMEM161B, TMEM240, TNFRSF8, TOX4, TREML2, TRIM49C, TRIR,
TRMT10C, TSC1, TSC2, TTC14, TVP23C, TWF1, TYMS, UBAP2L, UBE2G2, UBE4B, UCHL5, UMPS, UPF3A, USH1G, UXS1, VKORC1L1, VPS16, VPS39, VPS45, VPS54, VPS72, VPS8, WASHC3, WASHC4, WASHC5,
WBP1L, WDR83OS, YME1L1, YPEL1, YWHAZ, ZC3H10, ZC3H11A, ZC3H13, ZFP36L2, ZNF281, ZNF335, ZNF469, ZNF506, ZNHIT1

Gene list: JJN-3
